increased alcohol consumption
Mus musculus, Mouse Genome Informatics, Mammalian Phenotype annotations of single-gene genotypes

greater than normal consumption of alcohol

Identifier: MP:0003545
Parent terms: is a abnormal alcohol consumption; is a increased fluid intake

Genes whose perturbation gives this phenotype (17):
- Ccl2 (C-C motif chemokine ligand 2): Ccl2<tm1Rol>/Ccl2<tm1Rol> PMID:16105698
- Slc6a1 (solute carrier family 6 (neurotransmitter transporter, GABA), member 1): Slc6a1<tm1Mlit>/Slc6a1<+> PMID:16683252
- Slc29a1 (solute carrier family 29 (nucleoside transporters), member 1): Slc29a1<tm1Msg>/Slc29a1<tm1Msg> PMID:15258586
- Eps8 (EGFR pathway substrate 8): Eps8<tm1Ppdf>/Eps8<tm1Ppdf> PMID:17018287
- Alk (anaplastic lymphoma kinase): Alk<tm1Swm>/Alk<tm1Swm> PMID:21799923
- tmgc49: tmgc49/tmgc49
- Faah (fatty acid amide hydrolase): Faah<tm1Crv>/Faah<tm1Crv> PMID:16448676
- Nos1 (nitric oxide synthase 1, neuronal): Nos1<tm1Plh>/Nos1<tm1Plh> PMID:12351742
- Ccr5 (C-C motif chemokine receptor 5): Ccr5<tm1Kuz>/Ccr5<tm1Kuz> PMID:16105698
- tmgc50: tmgc50/tmgc50
- Ccr2 (C-C motif chemokine receptor 2): Ccr2<tm1Mae>/Ccr2<tm1Mae> PMID:16105698
- Taok2 (TAO kinase 2): Taok2<tm1.2Dkap>/Taok2<tm1.2Dkap> PMID:22883308
- Grin1 (glutamate receptor, ionotropic, NMDA1 (zeta 1)): Grin1<tm1Jjwd>/Grin1<+> PMID:24244696
- Pomc (pro-opiomelanocortin-alpha): Pomc<tm1Low>/Pomc<tm1Low> PMID:9726280
- Unc79 (unc-79 homolog): Unc79<Lwt>/Unc79<+> PMID:20714347
- Npy1r (neuropeptide Y receptor Y1): Npy1r<tm1Tped>/Npy1r<tm1Tped> PMID:11826154
- Trpv1 (transient receptor potential cation channel, subfamily V, member 1): Trpv1<tm1Jul>/Trpv1<tm1Jul> PMID:19705551
